Gene list: MP_ABNORMAL_CIRCULATING_INTERFERON_BETA_LEVEL
Species: Mus musculus
Database: MSigDB 2026.2.Mm, Mammalian Phenotype Ontology
Description: anomaly in the amount in the blood of one of the type I interferons produced by fibroblasts in response to stimulation by live or inactivated virus or by double-stranded RNA with antiviral, antiproliferative, and immunomodulating activity
Exact source: MP:0008550

Members (43):
- Adar (adenosine deaminase, RNA-specific)
- Ccdc50 (coiled-coil domain containing 50)
- Cgas (cyclic GMP-AMP synthase)
- Ddx46 (DEAD box helicase 46)
- Ddx60 (DExD/H box helicase 60)
- Dhx58 (DExH-box helicase 58)
- Gpr183 (G protein-coupled receptor 183)
- Hcfc2 (host cell factor C2)
- Hectd3 (HECT domain E3 ubiquitin protein ligase 3)
- Ifi204 (interferon activated gene 204)
- Ifnb1 (interferon beta 1, fibroblast)
- Irf7 (interferon regulatory factor 7)
- Irf9 (interferon regulatory factor 9)
- Lrrc55os (leucine rich repeat containing 55, opposite strand)
- Lrrc8e (leucine rich repeat containing 8 family, member E)
- Lsm3 (LSM3 homolog, U6 small nuclear RNA and mRNA degradation associated)
- Marchf2 (membrane associated ring-CH-type finger 2)
- Marchf5 (membrane associated ring-CH-type finger 5)
- Mavs (mitochondrial antiviral signaling protein)
- Mmp9 (matrix metallopeptidase 9)
- Otud1 (OTU domain containing 1)
- Peli1 (pellino 1)
- Polg (polymerase (DNA directed), gamma)
- Rnf115 (ring finger protein 115)
- Rnf122 (ring finger protein 122)
- Snrnp40 (small nuclear ribonucleoprotein 40 (U5))
- Sting1 (stimulator of interferon response cGAMP interactor 1)
- Tmem106a (transmembrane protein 106A)
- Tmem268 (transmembrane protein 268)
- Trim13 (tripartite motif-containing 13)
- Trim35 (tripartite motif-containing 35)
- Trim38 (tripartite motif-containing 38)
- Trim41 (tripartite motif-containing 41)
- Trim65 (tripartite motif-containing 65)
- Ube2s (ubiquitin-conjugating enzyme E2S)
- Usp18 (ubiquitin specific peptidase 18)
- Usp20 (ubiquitin specific peptidase 20)
- Usp21 (ubiquitin specific peptidase 21)
- Usp49 (ubiquitin specific peptidase 49)
- Wwp2 (WW domain containing E3 ubiquitin protein ligase 2)
- Xaf1 (XIAP associated factor 1)
- Zcchc3 (zinc finger, CCHC domain containing 3)
- Zdhhc1 (zinc finger, DHHC domain containing 1)
